protein serine/threonine phosphatase activity
Gallus gallus, Gene Ontology annotations

Catalysis of the reaction: protein serine phosphate + H2O = protein serine + phosphate, and protein threonine phosphate + H2O = protein threonine + phosphate.

Identifier: GO:0004722
Synonyms: serine/threonine specific protein phosphatase activity
Parent terms: is a phosphoprotein phosphatase activity
Child terms with annotated genes: calcium-dependent protein serine/threonine phosphatase activity (3); [pyruvate dehydrogenase (acetyl-transferring)]-phosphatase activity (2); RNA polymerase II CTD heptapeptide repeat phosphatase activity (9); myosin phosphatase activity (1); MAP kinase serine/threonine phosphatase activity (2)
Aspect: molecular function
Evidence codes: IBA biological aspect of ancestor; IEA electronic annotation; ISS sequence or structural similarity

Genes annotated directly (2):
- UBLCP1 (ubiquitin like domain containing CTD phosphatase 1): enables, IEA; ISS; IBA
- PPP2CB (protein phosphatase 2 catalytic subunit beta): enables, IEA; IBA; ISS

Genes annotated directly: enables, IEA; IBA (25):
- PPP1CC (protein phosphatase 1 catalytic subunit gamma)
- PPM1L (protein phosphatase, Mg2+/Mn2+ dependent 1L)
- PPM1G (protein phosphatase, Mg2+/Mn2+ dependent 1G)
- PPEF1 (protein phosphatase with EF-hand domain 1)
- CDC14B (cell division cycle 14B)
- PPM1H (protein phosphatase, Mg2+/Mn2+ dependent 1H)
- PPM1J (protein phosphatase, Mg2+/Mn2+ dependent 1J)
- TAB1 (TGF-beta activated kinase 1 (MAP3K7) binding protein 1)
- PPP2CA (protein phosphatase 2 catalytic subunit alpha)
- PPM1K (protein phosphatase, Mg2+/Mn2+ dependent 1K)
- PHLPP1 (PH domain and leucine rich repeat protein phosphatase 1)
- PPM1E (protein phosphatase, Mg2+/Mn2+ dependent 1E)
- PPP1CB (protein phosphatase 1 catalytic subunit beta)
- PGAM5 (PGAM family member 5, mitochondrial serine/threonine protein phosphatase)
- PPM1D (protein phosphatase, Mg2+/Mn2+ dependent 1D)
- PHLPP2 (PH domain and leucine rich repeat protein phosphatase 2)
- PP2D1 (protein phosphatase 2C like domain containing 1)
- PPM1F (protein phosphatase, Mg2+/Mn2+ dependent 1F)
- PPTC7 (PTC7 protein phosphatase homolog)
- ILKAP (ILK associated serine/threonine phosphatase)
- PPM1B (protein phosphatase, Mg2+/Mn2+ dependent 1B)
- PPM1M (protein phosphatase, Mg2+/Mn2+ dependent 1M)
- PPP1CA (protein phosphatase 1 catalytic subunit alpha)
- PPEF2 (protein phosphatase with EF-hand domain 2)
- CDC14A (cell division cycle 14A)

Genes annotated directly: enables, IEA (43):
A0A3Q2U207, CDKN3, CPPED1, CTDP1, CTDSP1, CTDSPL, DUSP1, DUSP10, DUSP12, DUSP13, DUSP14, DUSP15, DUSP21, DUSP22, DUSP22AL, DUSP23, DUSP26, DUSP28, DUSP3, DUSP5, DUSP6, DUSP7, DUSP8, EPM2A, LOC100857573,
LOC423731, MTMR3, MTMR4, PDP1, PDP2, PDXP, PPA2, PPM1A, PPP3CA, PPP3CB, PPP6C, PTEN, PTPMT1, RPAP2, SSH1, SSH2, SSH3, SSU72

Genes annotated directly: enables, IEA; ISS (5):
CTDSPL2 DUSP29 DUSP4 EYA1 LCK

Further genes annotated to more specific terms (1):
- PPA1 (inorganic pyrophosphatase 1)
